Organism: Mus musculus (genes given as human orthologs)
Source: Harmonizome dataset MPO Gene-Phenotype Associations
Set type: phenotype
Association: gene-phenotype associations from phenotyping studies of knockout mice
Measurement: association by various assays depending on phenotype

Genes (257):
PABPC1L KITLG GNPAT DMC1 SMPD3 CACNB4 PDCD4 BRCA1 TIAL1 PTGS1 BAX SAFB GHR POSTN WNT4 IL11RA APC CYP19A1 GJA1 MLH1 FOXN1 CYP11B2 AHR LIPC HCST
AMBP SMC1B FSHR EBF2 CCS HMGA2 FZD4 MAGEL2 WNT7A MKS1 ARID5B IL2RG EMX2 SELENBP1 LATS1 RSPO2 KISS1 FANCD2 SH2B1 LHX9 TP73 PTGS2 CSF2 ZC3HC1 SLX4
ACSL4 HERC2 BMP5 FOXC1 KIT IGF2R SYCE3 ANTXR1 DAZAP1 CFTR RAD51C NANOS3 CAMK4 SPO11 INHBA TP63 EXO1 CAV1 PRDM9 TIPARP CABLES1 RET ZP3 VDR NPR2
IFNGR1 IFNG WWOX SYCE2 PCYT1B MST1R SRY SPATA22 GLI3 PGR CHST8 PROP1 MAD2L2 LIN28A KL FST AMH TERB1 ADM ADRM1 SYCP1 WT1 TAF4B DLG1 LEPR
NR0B1 CCNB1IP1 TBPL2 CSF1 DRD2 YBX2 IMMP2L FOS FZD1 FBN1 CCDC169-SOHLH2 TET1 BCL2L1 UBB VGF PTX3 FADS2 SOX3 OTX1 SIRT1 LHCGR BECN1 ATR NUPR1 SYCE1
TMPRSS6 PTPN6 HELQ FANCG CRTC1 GDNF NR1H3 AKT2 DAZ2 COMT MCPH1 FANCM SGPL1 CYP27B1 BMPR1B NR2F2 MARK2 NHLH2 MSH5 REC8 UBE3A TP53 SOD1 DMRTA1 GJA4
ACVR2A FSHB CASP2 NR5A1 CCND2 ITGB7 CGA PRLR IL15 FANCC HSF2 IRS2 MEIOB LIF FOXL2 TNFAIP6 DDX20 CACNA2D2 GNRH1 ADAMTS1 DDR2 FOXO3 STAR STRA8 DND1
TRIP13 NTRK2 HPGD NPC1 PTH2 SUN1 EWSR1 ZP1 PROKR2 FIGLA GATA5 GNRHR ATM AFP TEX12 OSR1 BMP15 PTGER2 TOM1L2 PCSK6 CENPB PSEN1 CDKN1B MSH4 CBS
HFM1 CDK2 ZGLP1 PIK3CA INHA MCM9 CLPP MOS GDF9 NOBOX BRCA2 MIDN CEBPB HOXA11 GALP MCM8 GGT1 RSPO1 CDK6 LEP EGR1 NOS3 RAD21L1 MEI4 LFNG
ASPM NOS1 RANBP9 ZP2 KISS1R BCL2 CALCRL KPNA1 CDKN1C ABCA1 TIMP1 TCF21 ESR1 PIN1 CASP3 MEN1 CDK4 TYROBP CPEB1 FANCA FANCL KRAS LHX1 GADD45G NBN
CBX2 ESR2 PSMC3IP LHB ACOX1 ZFX GPR149

Set: abnormal female reproductive gland morphology
any structural anomaly of any sex gland that is part of the female reproductive system (Mammalian Phenotype Ontology, MP_0013324)
Link: http://www.informatics.jax.org/searches/Phat.cgi?id=MP:0013324
